coenzyme A biosynthetic process (GO:0015937)
Mus musculus, miEAA, GO Annotations indirect mature

microRNAs (20):
mmu-miR-105, mmu-miR-1199-5p, mmu-miR-127-3p, mmu-miR-150-5p, mmu-miR-17-5p, mmu-miR-19b-3p, mmu-miR-291a-3p, mmu-miR-294-3p, mmu-miR-295-3p, mmu-miR-301b-3p, mmu-miR-302a-3p, mmu-miR-302b-3p, mmu-miR-302d-3p, mmu-miR-30e-5p, mmu-miR-324-3p, mmu-miR-340-5p, mmu-miR-362-5p, mmu-miR-380-3p, mmu-miR-5127, mmu-miR-9-5p
